prostaglandin H2 endoperoxidase reductase activity
Macaca mulatta, Gene Ontology annotations

Catalysis of the reaction: prostaglandin F2alpha + NADP+ = prostaglandin H2 + NADPH + H+.

Identifier: GO:0036130
Synonyms: PGH2 9,11-endoperoxidase; PGH2 9-,11-endoperoxide reductase
Parent terms: is a oxidoreductase activity, acting on the CH-OH group of donors, NAD or NADP as acceptor
Aspect: molecular function
Evidence codes: IEA electronic annotation

Genes annotated directly (2):
- AKR1B1 (aldo-keto reductase family 1 member B): enables, IEA
- PRXL2B (peroxiredoxin like 2B): enables, IEA
